Organism: Mus musculus
Source: Mouse Genome Informatics, Mammalian Phenotype annotations of single-gene genotypes

Genes whose perturbation gives this phenotype (5):
- Pik3cb (phosphatidylinositol-4,5-bisphosphate 3-kinase catalytic subunit beta): Pik3cb<tm1.1Ehi>/Pik3cb<tm1.1Ehi> PMID:20053680
- H3f4 (H3.4 histone, cluster member): H3f4<em1Aha>/H3f4<em1Aha> PMID:39624989
- Ppt2 (palmitoyl-protein thioesterase 2): Ppt2<tm1Hof>/Ppt2<tm1Hof> PMID:14528005
- Pepd (peptidase D): Pepd<dal>/Pepd<dal> PMID:18821597
- Mast4 (microtubule associated serine/threonine kinase family member 4): Mast4<em1Sjkm>/Mast4<em1Sjkm> PMID:33219327

Further genes annotated to more specific terms (75):
- Abca1 (ATP-binding cassette, sub-family A member 1)
- Acox1 (acyl-Coenzyme A oxidase 1, palmitoyl)
- Acsbg1 (acyl-CoA synthetase bubblegum family member 1)
- Amh (anti-Mullerian hormone)
- Amhr2 (anti-Mullerian hormone type 2 receptor)
- Ar (androgen receptor)
- Arx (aristaless related homeobox)
- Aspm (abnormal spindle microtubule assembly)
- Bcl2l2 (BCL2-like 2)
- Bcs1l (BCS1 homolog, ubiquinol-cytochrome c reductase complex chaperone)
- Bdkrb2 (bradykinin receptor, beta 2)
- Bmi1 (Bmi1 proto-oncogene, polycomb ring finger)
- Bmp8b (bone morphogenetic protein 8b)
- Cdk4 (cyclin dependent kinase 4)
- Cdkn2c (cyclin dependent kinase inhibitor 2C)
- Clcn2 (chloride channel, voltage-sensitive 2)
- Cnot7 (CCR4-NOT transcription complex, subunit 7)
- Cyp19a1 (cytochrome P450, family 19, subfamily a, polypeptide 1)
- Ddr2 (discoidin domain receptor family, member 2)
- Ddx25 (DEAD box helicase 25)
- Dhh (desert hedgehog)
- E2f1 (E2F transcription factor 1)
- E2f6 (E2F transcription factor 6)
- Egr1 (early growth response 1)
- Egr4 (early growth response 4)
- Fam20c (FAM20C, golgi associated secretory pathway kinase)
- Fanca (Fanconi anemia, complementation group A)
- Fancg (Fanconi anemia, complementation group G)
- Fancm (Fanconi anemia, complementation group M)
- Fgf9 (fibroblast growth factor 9)
- Gata4 (GATA binding protein 4)
- Gnrh1 (gonadotropin releasing hormone 1)
- Gnrhr (gonadotropin releasing hormone receptor)
- Hhat (hedgehog acyltransferase)
- Hsd17b3 (hydroxysteroid (17-beta) dehydrogenase 3)
- Ing2 (inhibitor of growth family, member 2)
- Ins2 (insulin II)
- Kif18a (kinesin family member 18A)
- Kiss1 (KiSS-1 metastasis-suppressor)
- Kiss1r (KISS1 receptor)
- Kit (Kit proto-oncogene receptor tyrosine kinase)
- Kitl (kit ligand)
- Lhb (luteinizing hormone beta)
- Lhcgr (luteinizing hormone/choriogonadotropin receptor)
- Mad2l2 (MAD2 mitotic arrest deficient-like 2)
- Map7 (microtubule-associated protein 7)
- Men1 (multiple endocrine neoplasia 1)
- Mettl13 (methyltransferase 13, eEF1A lysine and N-terminal methyltransferase)
- Nf1 (neurofibromin 1)
- Nhlh2 (nescient helix loop helix 2)
- Nkx2-1 (NK2 homeobox 1)
- Nr0b1 (nuclear receptor subfamily 0, group B, member 1)
- Nr5a1 (nuclear receptor subfamily 5, group A, member 1)
- Patz1 (POZ (BTB) and AT hook containing zinc finger 1)
- Plekha1 (pleckstrin homology domain containing A1)
- Prl3c1 (prolactin family 3, subfamily c, member 1)
- Prokr2 (prokineticin receptor 2)
- Ptdss2 (phosphatidylserine synthase 2)
- Rfx2 (regulatory factor X, 2 (influences HLA class II expression))
- Rnf168 (ring finger protein 168)
- Safb (scaffold attachment factor B)
- Sgpl1 (sphingosine phosphate lyase 1)
- Sh2b1 (SH2B adaptor protein 1)
- Sirt1 (sirtuin 1)
- Six5 (sine oculis-related homeobox 5)
- Star (steroidogenic acute regulatory protein)
- Sult1e1 (sulfotransferase family 1E, member 1)
- Taf4b (TATA-box binding protein associated factor 4b)
- Trim37 (tripartite motif-containing 37)
- Tsc22d3 (TSC22 domain family, member 3)
- Upk1a (uroplakin 1A)
- Wdr11 (WD repeat domain 11)
- Wwox (WW domain-containing oxidoreductase)
- Xpa (xeroderma pigmentosum, complementation group A)
- Zbtb16 (zinc finger and BTB domain containing 16)

Phenotype: abnormal testis interstitial tissue morphology
any structural anomaly of the delicate connective tissue stroma that separates the seminiferous tubules and contains clusters of endocrine Leydig cells which secrete testosterone
Identifier: MP:0011416
Synonyms: abnormal Leydig cell region of testis morphology
Parent terms: is a abnormal testis morphology
Child terms with annotated genes: abnormal Leydig cell morphology (76)
